Gene list: GOMF_2_ACYLGLYCEROL_O_ACYLTRANSFERASE_ACTIVITY
Species: Mus musculus
Database: MSigDB 2026.2.Mm, GO molecular function
Description: 2-acylglycerol O-acyltransferase activity
Exact source: GO:0003846

Members (7):
Awat2, Dgat1, Dgat2, Lpgat1, Mogat1, Mogat2, Tmem68
